Organism: Schizosaccharomyces pombe
Source: PomBase single-locus phenotype annotations

Genes whose perturbation gives this phenotype (2):
- alp7 (kinetochore-associated protein Alp7): alp7-738 (unknown, Not assayed or wild type, microscopy) PMID:14742702
- pcp1 (gamma tubulin complex linker, pericentrin/kendrin Pcp1): pcp1-18 (amino_acid_mutation, Not assayed or wild type, cell growth assay) PMID:19942852; pcp1-15 (amino_acid_mutation, Not assayed or wild type, cell growth assay) PMID:19942852

Further genes annotated to more specific terms (9):
ase1 cut7 dam1 dis1 dis3 kms2 mde4 mzt1 ndc80

Phenotype: abolished mitotic spindle elongation during prophase
A cellular process phenotype observed in the vegetative growth phase of the life cycle in which mitotic spindle elongation does not occur during prophase. Normally, the spindle elongates immediately following assembly during prophase, remains at a static length during metaphase and anaphase A, and elongates further during anaphase B.
Identifier: FYPO:0006173
Synonyms: abolished spindle elongation during mitotic prophase; mitotic spindle elongation abolished during prophase; mitotic spindle elongation abolished during prophase during vegetative growth
Parent terms: is a abolished mitotic spindle elongation
Child terms with annotated genes: mitotic spindle collapse without elongation during prophase (9)
